Organism: Homo sapiens
Source: miEAA, miRBase Seed family mature

microRNAs (1):
hsa-miR-6514-5p

microRNA set: AUGGAGU
